Gene set: TG(18:0/24:0/20:2n6)
Species: Homo sapiens
Database: Harmonizome dataset HMDB Metabolites of Enzymes
Link: http://www.hmdb.ca/metabolites/HMDB44844
Set type: metabolite
Association: protein-metabolite associations by manual literature curation
Measurement: association by literature curation

Genes (34):
- MGLL (monoglyceride lipase)
- LIPE (lipase E, hormone sensitive type)
- P4HB (prolyl 4-hydroxylase subunit beta)
- MOGAT3 (monoacylglycerol O-acyltransferase 3)
- CPT2 (carnitine palmitoyltransferase 2)
- CPT1B (carnitine palmitoyltransferase 1B)
- PNLIP (pancreatic lipase)
- CETP (cholesteryl ester transfer protein)
- MOGAT1 (monoacylglycerol O-acyltransferase 1)
- MOGAT2 (monoacylglycerol O-acyltransferase 2)
- DGAT1 (diacylglycerol O-acyltransferase 1)
- APOA1 (apolipoprotein A1)
- APOB (apolipoprotein B)
- CPT1A (carnitine palmitoyltransferase 1A)
- CD36 (CD36 molecule (CD36 blood group))
- PNPLA4 (patatin like domain 4, phospholipase and triacylglycerol lipase)
- SLC27A1 (solute carrier family 27 member 1)
- PNLIPRP1 (pancreatic lipase related protein 1)
- APOC3 (apolipoprotein C3)
- LIPF (lipase F, gastric type)
- PLB1 (phospholipase B1)
- MTTP (microsomal triglyceride transfer protein)
- PNPLA3 (patatin like domain 3, 1-acylglycerol-3-phosphate O-acyltransferase)
- CEL (carboxyl ester lipase)
- LIPA (lipase A, lysosomal acid type)
- LPL (lipoprotein lipase)
- LIPG (lipase G, endothelial type)
- LIPC (lipase C, hepatic type)
- CES1 (carboxylesterase 1)
- APOA4 (apolipoprotein A4)
- APOA5 (apolipoprotein A5)
- PNLIPRP2 (pancreatic lipase related protein 2 (gene/pseudogene))
- APOE (apolipoprotein E)
- DGAT2 (diacylglycerol O-acyltransferase 2)
